Disease: NEURODEGENERATION WITH DEVELOPMENTAL DELAY, EARLY RESPIRATORY FAILURE, MYOCLONIC SEIZURES, AND BRAIN ABNORMALITIES
Species: Homo sapiens
Database: Rat Genome Database disease ontology annotations
Description: This disease is a severe autosomal recessive disorder characterized by onset of symptoms in infancy. Patients present with respiratory failure and require intubation soon after birth. Patients who survive show severe global developmental delay, refractory myoclonic seizures, hyperkinetic movements with exaggerated startle response, and microcephaly with dysmorphic features.
Identifier: DOID:9009077
Synonyms: NDDRSB
Parent terms: is a respiratory failure; is a neurodegenerative disease; is a epilepsy; is a Myoclonic Epilepsies; is a Developmental Disabilities
Evidence codes: IAGP association of genotype and phenotype

Genes annotated directly (1):
- MED11 (mediator complex subunit 11): IAGP from ClinVar; IAGP from OMIM; IAGP from ClinVar PMID:25741868
